Pathway: CD40L Signalling Pathway
Species: Rattus norvegicus
Database: SMPDB, Enrichment Map gene sets
Identifier: SMP0089759
Note: members projected from human orthologs

Genes (13):
Traf3 Dusp1 Map3k1 Nfkb1 Ikbkg Cd40lg Elp1 Mapk14 Nfkbia Ikbkb Cd40 Chuk Traf6
